# Abnormal QT interval

Organism: Homo sapiens
Source: Human Phenotype Ontology gene annotations

Any anomaly of the time interval between the start of the Q wave and the end of the T wave as measured by the electrocardiogram (EKG).

Genes in whose patients this phenotype was looked for and not seen (2):
- GNB2 (G protein subunit beta 2): sick sinus syndrome 4 (OMIM:619464, 0/11)
- HCN4 : sick sinus syndrome 2, autosomal dominant (OMIM:163800, 0/1)

Further genes annotated to more specific terms (65):
- CALM2 (calmodulin 2)
- NRAP (nebulin related anchoring protein)
- CAVIN1 (caveolae associated protein 1)
- GNAS (GNAS complex locus)
- CDKN1B (cyclin dependent kinase inhibitor 1B)
- KCNH2 (potassium voltage-gated channel subfamily H member 2)
- CDKN2B (cyclin dependent kinase inhibitor 2B)
- PSMD12 (proteasome 26S subunit, non-ATPase 12)
- KCND3 (potassium voltage-gated channel subfamily D member 3)
- SVIL (supervillin)
- DPAGT1 (dolichyl-phosphate N-acetylglucosaminephosphotransferase 1)
- CAV3 (caveolin 3)
- ACADVL (acyl-CoA dehydrogenase very long chain)
- TNNI3K (TNNI3 interacting kinase)
- LTBP2 (latent transforming growth factor beta binding protein 2)
- GPC3 (glypican 3)
- ANK2 (ankyrin 2)
- FLNC (filamin C)
- HCN4 (hyperpolarization activated cyclic nucleotide gated potassium channel 4)
- FBN1 (fibrillin 1)
- MEN1 (menin 1)
- SCN4B (sodium voltage-gated channel beta subunit 4)
- CACNA1C (calcium voltage-gated channel subunit alpha1 C)
- GMPPB (GDP-mannose pyrophosphorylase B)
- PHOX2B (paired like homeobox 2B)
- ALG10B (ALG10 alpha-1,2-glucosyltransferase B)
- LMNA (lamin A/C)
- KCNQ1 (potassium voltage-gated channel subfamily Q member 1)
- CALM3 (calmodulin 3)
- KCNJ5 (potassium inwardly rectifying channel subfamily J member 5)
- TANGO2 (transport and golgi organization 2 homolog)
- KCNJ2 (potassium inwardly rectifying channel subfamily J member 2)
- CACNB2 (calcium voltage-gated channel auxiliary subunit beta 2)
- STX16 (syntaxin 16)
- KCNA5 (potassium voltage-gated channel subfamily A member 5)
- BPTF (bromodomain PHD finger transcription factor)
- SLC12A3 (solute carrier family 12 member 3)
- TECRL (trans-2,3-enoyl-CoA reductase like)
- GPC4 (glypican 4)
- KCNE1 (potassium voltage-gated channel subfamily E regulatory subunit 1)
- CLCNKB (chloride voltage-gated channel Kb)
- ALPK3 (alpha kinase 3)
- CDC73 (cell division cycle 73)
- TAFAZZIN (tafazzin, phospholipid-lysophospholipid transacylase)
- CALM1 (calmodulin 1)
- KCNJ18 (potassium inwardly rectifying channel subfamily J member 18)
- SNTA1 (syntrophin alpha 1)
- SCN5A (sodium voltage-gated channel alpha subunit 5)
- GYS1 (glycogen synthase 1)
- KCNE2 (potassium voltage-gated channel subfamily E regulatory subunit 2)
- GABRA3 (gamma-aminobutyric acid type A receptor subunit alpha3)
- MECP2 (methyl-CpG binding protein 2)
- AKAP9 (A-kinase anchoring protein 9)
- CACNA2D1 (calcium voltage-gated channel auxiliary subunit alpha2delta 1)
- HADH (hydroxyacyl-CoA dehydrogenase)
- SRY (sex determining region Y)
- DNAJC19 (DnaJ heat shock protein family (Hsp40) member C19)
- ADAMTS10 (ADAM metallopeptidase with thrombospondin type 1 motif 10)
- CACNA1S (calcium voltage-gated channel subunit alpha1 S)
- RYR1 (ryanodine receptor 1)
- TNNT2 (troponin T2, cardiac type)
- TRPM4 (transient receptor potential cation channel subfamily M member 4)
- ADAMTS17 (ADAM metallopeptidase with thrombospondin type 1 motif 17)
- SLC6A8 (solute carrier family 6 member 8)
- SLC4A3 (solute carrier family 4 member 3)

Identifier: HP:0031547
Parent terms: is a Abnormal EKG
Child terms with annotated genes: Prolonged QT interval (58); Shortened QT interval (11)
